# Dopaminergic synapse

Organism: Rattus norvegicus
Source: miEAA, KEGG mature

microRNAs (14):
- rno-let-7a-5p
- rno-let-7d-5p
- rno-miR-1-3p
- rno-miR-132-3p
- rno-miR-139-5p
- rno-miR-145-5p
- rno-miR-181a-5p
- rno-miR-181d-3p
- rno-miR-24-3p
- rno-miR-290
- rno-miR-30c-5p
- rno-miR-30e-5p
- rno-miR-350
- rno-miR-499-5p
